microRNA set: Aldosterone-regulated sodium reabsorption
Species: Rattus norvegicus
Database: miEAA, KEGG mature

microRNAs (10):
rno-miR-29a-3p, rno-miR-290, rno-miR-320-3p, rno-miR-30a-5p, rno-miR-1-3p, rno-miR-139-5p, rno-miR-384-5p, rno-miR-206-3p, rno-miR-30c-1-3p, rno-let-7a-5p
